peptide pheromone export
Saccharomyces cerevisiae S288C, Gene Ontology annotations

The directed movement of a peptide pheromone out of a cell by a secretion or export pathway used solely for the export of peptide pheromones.

Identifier: GO:0000770
Parent terms: is a nitrogen compound transport
Aspect: biological process
Evidence codes: IMP mutant phenotype

Genes annotated directly (1):
- STE6 (ATP-binding cassette a-factor transporter STE6): involved in, IMP PMID:2569166
